Organism: Mus musculus
Source: Rat Genome Database disease ontology annotations
Evidence codes: EXP inferred from experiment; IDA direct assay; IMP mutant phenotype; ISO sequence orthology

Genes annotated directly (143):
- Abl1 (Abl proto-oncogene 1, non-receptor tyrosine kinase): ISO from CTD PMID:19233941
- Ace (angiotensin I converting enzyme): treatment, ISO PMID:24959250
- Actc1 (actin, alpha, cardiac muscle 1): ISO from CTD PMID:21472284
- Acy1 (aminoacylase 1): ISO from CTD PMID:21472284
- Akt1 (Akt serine/threonine kinase 1): ISO from CTD PMID:26297436
- Aldh2 (aldehyde dehydrogenase 2, mitochondrial): ISO from CTD PMID:21472284
- Aldh4a1 (aldehyde dehydrogenase 4 family, member A1): ISO from CTD PMID:21472284
- Anxa4 (annexin A4): ISO from CTD PMID:19233941
- Aopep (aminopeptidase O): ISO from CTD PMID:21472284
- Arg1 (arginase, liver): ISO from CTD PMID:21472284
- Atm (ataxia telangiectasia mutated): ISO PMID:11751435
- Atp5f1b (ATP synthase F1 subunit beta): ISO from CTD PMID:21472284
- Bax (BCL2-associated X protein): treatment, ISO PMID:29588340
- Bcat2 (branched chain aminotransferase 2, mitochondrial): ISO from CTD PMID:19233941
- Bid (BH3 interacting domain death agonist): treatment, ISO PMID:29588340
- Casp3 (caspase 3): treatment, ISO PMID:29588340
- Casp8 (caspase 8): treatment, ISO PMID:29588340
- Casp9 (caspase 9): treatment, ISO PMID:29588340
- Cat (catalase): ISO from CTD PMID:14580687
- Ccdc134 (coiled-coil domain containing 134): ISO from CTD PMID:19233941
- Ccnd1 (cyclin D1): ISO from CTD PMID:12151359
- Cdh1 (cadherin 1): ISO from CTD PMID:19184424
- Cdkn1a (cyclin dependent kinase inhibitor 1A): treatment, ISO PMID:23857431
- Cdkn2a (cyclin dependent kinase inhibitor 2A): ISO PMID:12547284; ISO from CTD PMID:24991542
- Cdx2 (caudal type homeobox 2): ISO from CTD PMID:29439001
- Cebpa (CCAAT/enhancer binding protein alpha): ISO from CTD PMID:21785164
- Cfl1 (cofilin 1, non-muscle): ISO from CTD PMID:21472284
- Chn2 (chimerin 2): ISO from CTD PMID:19233941
- Cish (cytokine inducible SH2-containing protein): ISO from CTD PMID:26297436
- Cog4 (component of oligomeric golgi complex 4): ISO from CTD PMID:21472284
- Col23a1 (collagen, type XXIII, alpha 1): ISO from CTD PMID:21472284
- Cps1 (carbamoyl-phosphate synthetase 1): ISO from CTD PMID:21472284
- Cyp24a1 (cytochrome P450, family 24, subfamily a, polypeptide 1): treatment, IDA PMID:22982628
- Ddx54 (DEAD box helicase 54): ISO from CTD PMID:19233941
- Dpp10 (dipeptidylpeptidase 10): ISO from CTD PMID:19233941
- Efnb2 (ephrin B2): ISO from CTD PMID:19233941
- Egf (epidermal growth factor): ISO from CTD PMID:26390243
- Eif4ebp1 (eukaryotic translation initiation factor 4E binding protein 1): ISO from CTD PMID:26297436
- Ergic3 (ERGIC and golgi 3): ISO from CTD PMID:27588471
- Exosc2 (exosome component 2): ISO from CTD PMID:19233941
- Fas (Fas cell surface death receptor): treatment, ISO PMID:29588340
- Foxm1 (forkhead box M1): ISO from CTD PMID:13679865
- Fth1 (ferritin heavy polypeptide 1): ISO from CTD PMID:21785164
- Gjb1 (gap junction protein, beta 1): ISO from CTD PMID:2559087
- Gli1 (GLI-Kruppel family member GLI1): ISO PMID:30537251
- Gli3 (GLI-Kruppel family member GLI3): ISO PMID:30537251
- Gsta4 (glutathione S-transferase, alpha 4): ISO from CTD PMID:20180811
- Gstm1 (glutathione S-transferase, mu 1): ISO PMID:28182092
- Gsto1 (glutathione S-transferase omega 1): ISO from CTD PMID:21472284
- Gstp1 (glutathione S-transferase, pi 1): ISO from CTD PMID:15526359; ISO PMID:22272023; ISO PMID:28182092 | treatment, ISO PMID:21092749; ISO PMID:23981577
- Gstt1 (glutathione S-transferase, theta 1): ISO PMID:28182092
- Hadh (hydroxyacyl-Coenzyme A dehydrogenase): ISO from CTD PMID:21472284
- Higd2a (HIG1 domain family, member 2A): ISO from CTD PMID:19233941
- Hras (Hras proto-oncogene, GTPase): ISO from CTD PMID:2675901
- Ift88 (intraflagellar transport 88): ISO from CTD PMID:9362446
- Igf2 (insulin-like growth factor 2): ISO from CTD PMID:16092956
- Igfbp1 (insulin-like growth factor binding protein 1): ISO from CTD PMID:12619036
- Il6 (interleukin 6): ISO from CTD PMID:26297436
- Insr (insulin receptor): ISO PMID:21411721
- Irs1 (insulin receptor substrate 1): ISO from CTD PMID:9466558
- Klf7 (Kruppel-like transcription factor 7 (ubiquitous)): ISO from CTD PMID:38184286
- Krt8 (keratin 8): ISO from CTD PMID:21472284
- Map2k7 (mitogen-activated protein kinase kinase 7): ISO from CTD PMID:21317887
- Mapk8 (mitogen-activated protein kinase 8): ISO from CTD PMID:21317887
- Mapk9 (mitogen-activated protein kinase 9): ISO PMID:18081878; ISO from CTD PMID:21317887
- Mdm2 (MDM2 proto-oncogene): ISO from CTD PMID:14555611
- Mgmt (O-6-methylguanine-DNA methyltransferase): ISO from CTD PMID:24991542
- Mir125a (microRNA 125a): ISO from CTD PMID:21035526
- Mir145a (microRNA 145a): ISO from CTD PMID:21035526
- Mir151 (microRNA 151): EXP from CTD PMID:21035526
- Mir196b (microRNA 196b): ISO from CTD PMID:21035526
- Mir200b (microRNA 200b): ISO from CTD PMID:21035526
- Mir211 (microRNA 211): ISO from CTD PMID:21035526
- Mir212 (microRNA 212): ISO from CTD PMID:21035526
- Mir26b (microRNA 26b): ISO from CTD PMID:21035526
- Mir291a (microRNA 291a): EXP from CTD PMID:21035526
- Mir292 (microRNA 292): EXP from CTD PMID:21035526
- Mir30a (microRNA 30a): ISO from CTD PMID:21035526
- Mir30d (microRNA 30d): ISO from CTD PMID:21035526
- Mir324 (microRNA 324): ISO from CTD PMID:21035526
- Mir331 (microRNA 331): ISO from CTD PMID:21035526
- Mir338 (microRNA 338): ISO from CTD PMID:21035526
- Mir340 (microRNA 340): ISO from CTD PMID:21035526
- Mir409 (microRNA 409): ISO from CTD PMID:21035526
- Mir483 (microRNA 483): ISO from CTD PMID:21035526
- Mir652 (microRNA 652): ISO from CTD PMID:21035526
- Mir872 (microRNA 872): EXP from CTD PMID:21035526
- Mir92b (microRNA 92b): ISO from CTD PMID:21035526
- Mir98 (microRNA 98): ISO from CTD PMID:21035526
- Mir99b (microRNA 99b): ISO from CTD PMID:21035526
- Mirlet7b (microRNA let7b): ISO from CTD PMID:21035526
- Mirlet7d (microRNA let7d): ISO from CTD PMID:21035526
- Mmp7 (matrix metallopeptidase 7): IMP PMID:9850086
- Mpo (myeloperoxidase): ISO from CTD PMID:14580687
- Muc1 (mucin 1, transmembrane): ISO from CTD PMID:28220687
- Muc2 (mucin 2): ISO PMID:17847023
- Nfkbia (nuclear factor of kappa light polypeptide gene enhancer in B cells inhibitor, alpha): treatment, ISO PMID:20045035
- Nop16 (NOP16 nucleolar protein): ISO from CTD PMID:19233941
- Nr1i3 (nuclear receptor subfamily 1, group I, member 3): ISO from CTD PMID:19233941
- Pbld1 (phenazine biosynthesis-like protein domain containing 1): ISO from CTD PMID:21472284
- Pebp1 (phosphatidylethanolamine binding protein 1): ISO from CTD PMID:21472284
- Phb1 (prohibitin 1): ISO from CTD PMID:15986332
- Pim1 (Pim1, proto-oncogene, serine/threonine kinase): ISO from CTD PMID:26297436
- Ppm1d (protein phosphatase 1D magnesium-dependent, delta isoform): ISO PMID:12021784
- Prdx1 (peroxiredoxin 1): ISO from CTD PMID:15986332
- Prickle2 (prickle planar cell polarity protein 2): ISO from CTD PMID:19233941
- Prkaa1 (protein kinase, AMP-activated, alpha 1 catalytic subunit): ISO from CTD PMID:28220687
- Prkg1 (protein kinase, cGMP-dependent, type I): ISO from CTD PMID:21472284
- Psca (prostate stem cell antigen): ISO from CTD PMID:28220687
- Psd2 (pleckstrin and Sec7 domain containing 2): ISO from CTD PMID:21472284
- Ptgs2 (prostaglandin-endoperoxide synthase 2): ISO from CTD PMID:12151359
- Serpinb3d (serine (or cysteine) peptidase inhibitor, clade B (ovalbumin), member 3D): ISO from CTD PMID:15986332
- Sftpd (surfactant associated protein D): ISO PMID:18779194
- Shh (sonic hedgehog signaling molecule): ISO PMID:30537251
- Sirpa (signal-regulatory protein alpha): ISO from CTD PMID:21472284
- Six3 (sine oculis-related homeobox 3): ISO from CTD PMID:19233941
- Slc52a3 (solute carrier protein family 52, member 3): ISO from CTD PMID:28220687
- Smad3 (SMAD family member 3): ISO PMID:24680176
- Smad4 (SMAD family member 4): treatment, ISO PMID:24680176
- Smo (smoothened, frizzled class receptor): ISO PMID:30537251
- Socs4 (suppressor of cytokine signaling 4): ISO from CTD PMID:26297436
- Sod2 (superoxide dismutase 2, mitochondrial): ISO from CTD PMID:15986332
- Stat3 (signal transducer and activator of transcription 3): ISO from CTD PMID:26297436 | treatment, ISO PMID:23596790
- Stat5a (signal transducer and activator of transcription 5A): ISO from CTD PMID:15609129
- Sufu (SUFU negative regulator of hedgehog signaling): ISO PMID:30537251
- Sulf1 (sulfatase 1): ISO from CTD PMID:30127996
- Suv39h1 (suppressor of variegation 3-9 1): ISO PMID:16497704
- Tff3 (trefoil factor 3, intestinal): ISO PMID:17847023
- Tlr2 (toll-like receptor 2): ISO PMID:22242189
- Tmem132d (transmembrane protein 132D): ISO from CTD PMID:19233941
- Tnk2 (tyrosine kinase, non-receptor, 2): ISO from CTD PMID:19233941
- Tpm4 (tropomyosin 4): ISO from CTD PMID:15986332
- Trio (triple functional domain (PTPRF interacting)): ISO from CTD PMID:19233941
- Trit1 (tRNA isopentenyltransferase 1): ISO from CTD PMID:21472284
- Trp53 (transformation related protein 53): EXP from CTD PMID:21317887 | treatment, ISO PMID:28573231
- Tsc2 (TSC complex subunit 2): ISO from CTD PMID:26297436
- Ttll9 (tubulin tyrosine ligase-like family, member 9): ISO from CTD PMID:19233941
- Uqcr11 (ubiquinol-cytochrome c reductase, complex III subunit XI): ISO from CTD PMID:19233941
- Vegfa (vascular endothelial growth factor A): ISO from CTD PMID:12399228
- Wscd1 (WSC domain containing 1): ISO from CTD PMID:19233941
- Yif1a (Yip1 interacting factor homolog A (S. cerevisiae)): ISO from CTD PMID:19233941
- Zbtb20 (zinc finger and BTB domain containing 20): ISO from CTD PMID:28220687
- Zbtb8os (zinc finger and BTB domain containing 8 opposite strand): EXP from CTD PMID:19233941

Further genes annotated to more specific terms (168):
Adam9, Akr1c18, Alox5, Alpl, Amacr, Ang, Angpt1, Anxa1, Apc, Apex1, Ar, Areg, Aurka, Aurkb, Axin2, Bcl2, Birc5, Bnip3, Brca1, Brca2, Btg2, Ca9, Cadm1, Carm1, Casp1,
Casp6, Ccnb1, Ccnd2, Ccne1, Ccng1, Cd274, Cd46, Cdk4, Cdkn1b, Cdkn2b, Creb3l4, Csf1r, Ctnna1, Ctnnb1, Cttn, Cyp19a1, Cyp26a1, Ddb1, Ddb2, Dkc1, Dlg1, Dnmt1, Erbb2, Erbb3, Erbb4,
Ercc1, Ercc2, Ercc3, Ercc4, Ercc5, Ercc6, Esr1, Esr2, Fancf, Fasl, Fgf6, Fgf8, Fgfr1, Fgfr2, Flt1, Fos, Fosl1, Foxp3, Fzd4, Gcg, Gen1, Gsk3b, H2-Ab1, H2-Eb1, H2ax,
Hdac1, Hdac2, Hdac6, Hif1a, Hoxb13, Igf1, Igf2r, Igfbp3, Igfbp6, Il1b, Klk10, Knstrn, Kras, Ldhb, Lef1, Lrp1, Lztr1, Map2k4, Map2k6, Mapk1, Mapk3, Mgp, Mir21a, Mki67, Mlh1,
Mmp2, Mmp9, Msh2, Msh6, Mt2, Mthfr, Myc, Nat2, Nbn, Notch4, Nuf2, Oca2, Pak2, Palb2, Pdcd1, Pdgfra, Pdpn, Pgr, Polh, Pot1a, Pou4f1, Pou5f1, Prkca, Prss8, Ptch1,
Pten, Ptges, Ptk2, Rb1, Rela, Runx3, Rxra, Sdha, Sfn, Sfrp1, Skp2, Slc2a1, Slc30a4, Snai1, Socs1, Socs2, Socs3, Src, Srsf1, St14, Stk11, Terc, Terf2, Tert, Tff1,
Tgfb1, Tgfb2, Thrb, Timp2, Timp4, Tinf2, Tlr9, Top2a, Top2b, Trp63, Trp73, Tymp, Xiap, Xpa, Xpc, Xrcc1, Zcchc8, Zfp354a

Disease: pre-malignant neoplasm
A disease of cellular proliferation that results in abnormal growths in the body, which do not invade or destroy the surrounding tissue but, given enough time, will transform into a cancer.
Identifier: DOID:0060071
Synonyms: Precancerous Condition; precancerous conditions; Preneoplastic Condition; preneoplastic conditions
Parent terms: is a disease of cellular proliferation
Child terms with annotated genes: xeroderma pigmentosum (14); in situ carcinoma (148); actinic keratosis (4); Leukoplakia (19); Aberrant Crypt Foci (10); Endometrial Intraepithelial Neoplasia (1); Uterine Cervical Dysplasia (4)
